# Granulocyte, Undefined

Organism: Homo sapiens
Source: CellMarker 2.0
Tissue: Undefined
Condition: normal

Marker genes (10):
- ANPEP (alanyl aminopeptidase, membrane): reported as CD13; company (PMID )
- AZU1 (azurocidin 1): experiment (PMID 32614947)
- CD33 (CD33 molecule): company (PMID )
- FCGR2A (Fc gamma receptor IIa): reported as CD32; company (PMID )
- FUT4 (fucosyltransferase 4): reported as CD15; company (PMID ); experiment (PMID 34184758)
- ITGAM (integrin subunit alpha M): company (PMID )
- LILRA5 (leukocyte immunoglobulin like receptor A5): experiment (PMID 31209336)
- PRNT3: experiment (PMID 32614947)
- S100A1210: experiment (PMID 31209336)
- S100A8 (S100 calcium binding protein A8): experiment (PMID 31209336)

Cell Ontology: CL:0000094
Papers: A cellular census of human lungs identifies novel cell states in health and in asthma. Nature medicine 2019 (PMID 31209336) | Single-cell analyses and machine learning define hematopoietic progenitor and HSC-like cells derived from human PSCs. Blood 2020 (PMID 32614947) | Heterogenous presence of neutrophil extracellular traps in human solid tumours is partially dependent on IL-8. The Journal of pathology 2021 (PMID 34184758)
